# Breast_Muggerud06_232genes

Organism: Homo sapiens
Source: GeneSigDB
Tissue: Breast
Study organism: Human
Platform: Custom cDNA Array
Source paper: PMID 16536878, SuppTable21

Supplementary table 2 ANOVA-analysis output. ANOVA analysis of all the genes immobilized on the MetriGenix breast cancer chip.

Genes (174):
FBP1, ANXA1, STAT6, MAP3K8, ACOX2, CXCL1, CCR7, BMP4, CX3CR1, SELENBP1, TNNI2, CAV1, PTP4A2, CX3CL1, TCEAL1, CDC14B, CP, CHIT1, GLDC, YWHAZ, ITM2C, S100A8, GNG11, ID4, SIAH2,
ADRA2A, TRIM29, ENPP2, FMOD, CDC14A, ANXA9, CES1, LAD1, PRDX4, AGTR1, TLE3, NAT1, BECN1, ACADSB, ERBB2, CHI3L2, COX6C, ENPP5, SCNN1A, CDC20, PDK3, ESR2, GPD1, EDN1, TMSB10,
SLPI, IGFBP2, CRABP1, CBR1, E2F1, PLAAT4, KRT5, CCNE1, RAB31, CCR8, PRAME, CYB561, MCCC2, ANXA8, CRAT, VGLL1, C4A, SNCG, CCNA2, POLR2F, F3, TFRC, PTPRK, CDH3, ALCAM,
SEMA3C, SAA1, GPX3, NRG1, FLT1, SLC7A5, JCHAIN, ESR1, UBE2C, CCR5, CD36, GALNT10, INPP4B, PLAT, AKR1C3, BPHL, FABP7, LAPTM4B, AOC3, NPEPPS, PRKACB, HSD17B4, TNF, GGH, RGS5,
PGR, GATA3, TP53BP2, SOX7, WWP1, HOXB6, ACTG2, FABP4, MSX2, FOXA1, S100A1, KRT17, PTPRN2, FMO2, FMO5, CXCR4, XBP1, ADRM1, BLVRA, VWF, SDC2, NQO1, ANP32E, FADS2, HMGCS2,
PCDH9, ATP1A2, GABRP, HOXB5, LRBA, FXYD3, TOP2A, LPL, ATP6V1G1, CCND1, ASAH1, SLC5A6, MCM3, TCEA3, MGRN1, MUC1, B3GNT5, MYBL2, CDH1, PDGFA, ALDH1A2, STARD3, ARPC5, PON3, MT1X,
RERG, TFF3, ITGA7, CDK2AP1, YBX3, CEACAM6, CRYAB, SORBS1, MYC, CTPS1, FZD7, KIT, GSTP1, KCNK1, QDPR, STK38, GRB7, BTG3, TGFB2, LAMC2, VAV3, CCR6, MFGE8, NFIB
